Organism: Homo sapiens
Source: Enrichr library Rare Diseases GeneRIF ARCHS4 Predictions
Set type: genes associated with a disease
Resource: https://www.ncbi.nlm.nih.gov/gene/about-generif

Genes (200):
ACSL1, ADA2, ADAM8, ADCY7, ADGRE2, ADGRE5, ADORA2A, ALOX5, AMPD3, AOAH, AP5B1, APOBR, APOL3, APOL6, AQP9, ARAP1, ARHGAP27, ARHGAP30, ARHGAP45, ARRB2, BCL3, C1QC, C3AR1, C5AR1, CCR1,
CCR5, CCRL2, CD14, CD163, CD274, CD300LB, CD4, CD40, CD48, CD53, CD68, CD86, CEBPB, CORO1A, CSF1R, CSF2RB, CTSH, CTSS, CTSZ, CXCL16, CYBB, CYTH1, CYTH4, DHX58, DOCK2,
EFHD2, EHBP1L1, EHD1, ELF4, EMILIN2, FCER1G, FCGR2B, FCGR2C, FCGRT, FGD2, FGL2, FGR, FMNL1, GBP2, GMIP, GNAI2, GPR132, GPR84, GPSM3, GRN, HCK, HCLS1, HELZ2, HLA-A, HLA-B,
HLA-DMB, HLA-DPB1, HLA-DRB1, HLA-E, IFI30, IFNGR2, IL10RA, IL17RA, IL4R, IL6R, IRF1, IRF5, IRF9, ITGAM, ITGAX, KLF13, LACTB, LAPTM5, LCP1, LCP2, LGALS9, LILRA6, LILRB1, LILRB2, LILRB3,
LILRB4, LITAF, LRRC25, LSP1, LYN, MAN2B1, MGAT1, MMP19, MOB3C, MPEG1, MSC, MX2, MYD88, MYO1F, MYO1G, MYO9B, NCF1, NCF1B, NCF1C, NCF2, NCKAP1L, NFKB2, NFKBIE, NINJ1, NLRC5,
NOD2, NPL, OAS2, OGFR, OSCAR, PARP12, PARP14, PFKFB3, PIK3AP1, PIK3R5, PILRA, PLAUR, PLCB2, PLEKHO1, PLEKHO2, PPM1M, PPP1R18, PRKCD, PSAP, PTAFR, PTPN6, PTPRE, RAPGEF1, RASSF5, RELB,
RHOG, RIN3, RNF19B, RPS6KA1, RUNX3, SAMHD1, SBNO2, SECTM1, SH3BP1, SIGLEC1, SIGLEC9, SIRPA, SLAMF7, SLC15A3, SLC2A6, SLC43A2, SMAP2, SOD2, SPI1, SQOR, STAT6, STX11, STXBP2, SUSD6, TAP1,
TBXAS1, TCIRG1, TEP1, TFEB, THEMIS2, TICAM1, TLR2, TLR8, TMEM127, TNF, TNFAIP2, TNFAIP8, TNFRSF14, TNFRSF1B, TNIP1, TRAF1, TRIM25, TYMP, TYROBP, UNC93B1, VASP, VAV1, WAS, WIPF1, ZC3H12A

Set: Cryptosporidiosis
